Organism: Homo sapiens
Source: Gene Ontology annotations
Aspect: molecular function
Evidence codes: IDA direct assay

Genes annotated directly (1):
- CD74 (CD74 molecule): enables, IDA PMID:7477400

GO term: MHC class II protein binding, via antigen binding groove
Binding to the antigen binding groove of major histocompatibility complex class II molecules.
Identifier: GO:0042658
Synonyms: major histocompatibility complex class II protein binding, via antigen binding groove
Parent terms: is a MHC class II protein binding; part of MHC class II protein complex binding
